Organism: Homo sapiens
Source: GenCC gene-disease validity submissions

Genes (1):
- SLC52A3 (solute carrier family 52 member 3): moderate (autosomal recessive, Ambry Genetics); moderate (autosomal recessive, LiferaOmics) PMID:21110228 PMID:27272163

Disease: progressive bulbar palsy
Identifier: MONDO:0008890
